Set: achromatopsia
Species: Homo sapiens
Database: Harmonizome dataset DISEASES Text-mining Gene-Disease Association Evidence Scores
Description: A color blindness that is characterized by a congenital color vision disorder, the inability to perceive color and to achieve satisfactory visual acuity at high light levels has_material_basis_in autosomal recessive inheritance. (Human Disease Ontology, DOID_13911)
Set type: disease
Association: gene-disease associations from automated text-mining of biomedical literature
Measurement: association by text-mining

Genes (62):
- CNGA3 (cyclic nucleotide gated channel subunit alpha 3)
- CNGB3 (cyclic nucleotide gated channel subunit beta 3)
- GNAT2 (G protein subunit alpha transducin 2)
- PDE6C (phosphodiesterase 6C)
- TEX28P2 (TEX28 pseudogene 2)
- TEX28 (testis expressed 28)
- SLC38A8 (solute carrier family 38 member 8)
- NR2E3 (nuclear receptor subfamily 2 group E member 3)
- PDE6H (phosphodiesterase 6H)
- ABCA4 (ATP binding cassette subfamily A member 4)
- FRMD7 (FERM domain containing 7)
- NYX (nyctalopin)
- NRL (neural retina leucine zipper)
- BACE1 (beta-secretase 1)
- OPN1LW (opsin 1, long wave sensitive)
- PAX6 (paired box 6)
- RPE65 (retinoid isomerohydrolase RPE65)
- CNNM4 (cyclin and CBS domain divalent metal cation transport mediator 4)
- RGR (retinal G protein coupled receptor)
- OPN1MW2 (opsin 1, medium wave sensitive 2)
- OPN1MW (opsin 1, medium wave sensitive)
- PDE6B (phosphodiesterase 6B)
- RHO (rhodopsin)
- KCNV2 (potassium voltage-gated channel modifier subfamily V member 2)
- CNGB1 (cyclic nucleotide gated channel subunit beta 1)
- PDE6A (phosphodiesterase 6A)
- NMNAT1 (nicotinamide nucleotide adenylyltransferase 1)
- ARR3 (arrestin 3)
- XG (Xg glycoprotein (Xg blood group))
- PITPNM1 (phosphatidylinositol transfer protein membrane associated 1)
- GNA15 (G protein subunit alpha 15)
- CNTF (ciliary neurotrophic factor)
- GNA11 (G protein subunit alpha 11)
- TULP1 (TUB like protein 1)
- RD3 (RD3 regulator of GUCY2D)
- PRPH2 (peripherin 2)
- CLN6 (CLN6 transmembrane ER protein)
- MFRP (membrane frizzled-related protein)
- TUB (TUB bipartite transcription factor)
- CACNA1F (calcium voltage-gated channel subunit alpha1 F)
- AIPL1 (AIP like 1 HSP90 co-chaperone)
- HRH2 (histamine receptor H2)
- OPN4 (opsin 4)
- RPGRIP1 (RPGR interacting protein 1)
- ERG (ETS transcription factor ERG)
- ENDOG (endonuclease G)
- SOX3 (SRY-box transcription factor 3)
- ATXN7 (ataxin 7)
- HSPA9 (heat shock protein family A (Hsp70) member 9)
- CRB1 (crumbs cell polarity complex component 1)
- GUCY2D (guanylate cyclase 2D, retinal)
- RIPK1 (receptor interacting serine/threonine kinase 1)
- USH2A (usherin)
- FOXC1 (forkhead box C1)
- CDR1 (cerebellar degeneration related 1)
- PITX2 (paired like homeodomain 2)
- CRX (cone-rod homeobox)
- SERPINA4 (serpin family A member 4)
- CASP7 (caspase 7)
- RBP3 (retinol binding protein 3)
- APPL1 (adaptor protein, phosphotyrosine interacting with PH domain and leucine zipper 1)
- GLB1 (galactosidase beta 1)
